Disease: erythrokeratodermia variabilis et progressiva 2
Species: Homo sapiens
Database: Alliance of Genome Resources disease annotations
Description: An erythrokeratodermia variabilis that is characterized by persistent plaque-like or generalized hyperkeratosis and transient red patches of variable size, shape, and location and that has material basis in heterozygous mutation in the gene encoding connexin-30.3 (GJB4) on chromosome 1p34.
Identifier: DOID:0080248
Synonyms: EKVP2; GJB4-RELATED CONDITION; GJB4-RELATED DISORDERS
Parent terms: is a erythrokeratodermia variabilis; is a autosomal dominant disease
Evidence codes: IAGP association of genotype and phenotype

Associated genes (1):
- GJB4 (gap junction protein beta 4): implicated, IAGP
